Phenotype: Type A1 brachydactyly
Species: Homo sapiens
Database: Human Phenotype Ontology gene annotations
Identifier: HP:0009371
Parent terms: is a Type A brachydactyly

Genes with this phenotype in their diseases (1):
- PTH1R (parathyroid hormone 1 receptor): Eiken syndrome (OMIM:600002, 1/1)
